Organism: Homo sapiens
Source: singleCellBase
Tissue: Gut

Markers, PMID 32407674 (1):
- CHGA (chromogranin A)

Cell type: Enteroendocrine cells, Gut
Papers: High-Resolution mRNA and Secretome Atlas of Human Enteroendocrine Cells
